Pathway: Coagulation
Species: Mus musculus
Database: SMPDB, Enrichment Map gene sets
Identifier: SMP0000586
Note: members projected from human orthologs

Genes (20):
- F13b (coagulation factor XIII, beta subunit)
- Plg (plasminogen)
- Col1a1 (collagen, type I, alpha 1)
- Fgg (fibrinogen gamma chain)
- F8 (coagulation factor VIII)
- Ggcx (gamma-glutamyl carboxylase)
- F5 (coagulation factor V)
- Vkorc1 (vitamin K epoxide reductase complex, subunit 1)
- F9 (coagulation factor IX)
- Plat (plasminogen activator, tissue)
- F7 (coagulation factor VII)
- Klkb1 (kallikrein B, plasma 1)
- F3 (coagulation factor III, tissue factor)
- F10 (coagulation factor X)
- F13a1 (coagulation factor XIII, A1 subunit)
- F11 (coagulation factor XI)
- Fgb (fibrinogen beta chain)
- F2 (coagulation factor II)
- F12 (coagulation factor XII (Hageman factor))
- Fga (fibrinogen alpha chain)
